Gene group: Solute carrier family 42 (SLC42)
Species: Homo sapiens
Database: HGNC gene groups
Description: References: PMID:23506896.
Identifier: HGNC group 2192
Parent terms: subgroup of Solute carrier families (SLC)

Members (5):
- RHAG (Rh associated glycoprotein)
- RHBG (Rh family B glycoprotein)
- RHCE (Rh blood group CcEe antigens)
- RHCG (Rh family C glycoprotein)
- RHD (Rh blood group D antigen)
